Organism: Homo sapiens
Source: Harmonizome dataset TISSUES Text-mining Tissue Protein Expression Evidence Scores
Set type: tissue
Association: protein-tissue associations from automated text-mining of biomedical literature
Measurement: association by text-mining

Genes (91):
UXS1, UGDH, TNPO2, LSM4, ASPG, GUSB, ESYT1, ARF4, DNAJC22, MUSTN1, MYB, C1orf174, UGP2, PLAC8, NAA15, PANX3, LYST, DNAJB6, YJU2B, RNASET2, MIA, CNGB1, FCN3, MNX1, SRC,
MB, NR1D1, GDF6, BGLAP, BMP2, SOX9, RAE1, DCD, TGFB1, ACAN, HVCN1, PCNA, COL10A1, PIN1, SKAP2, FDFT1, ASNS, SPARC, AGPS, BMP7, PHF1, EFNB1, SPP1, PTH1R, ALPG,
LDB3, ALPL, ALPP, COL6A1, MYOG, TGFB2, OSTC, AXIN2, IGF1, DECR1, CDA, LAX1, DCK, MYOD1, BMP4, PNMA2, RNASEH2A, FBP1, KMT2A, VWF, TGFBR1, COL2A1, LIN9, LRP5, DICER1,
COL1A1, GHSR, AOC3, PPP1R12A, PARVA, RGS2, PIK3CA, MDH2, MDH1, MYD88, TLR2, EDN1, GSTA3, GSTA4, GSTA2, GSTA1

Gene set: cambium
A thin formative layer between the xylem and phloem of most vascular plants that gives rise to new cells and is responsible for secondary growth; A lateral meristem in vascular plants, including the vascular cambium and cork cambium, that forms parallel rows of cells resulting in secondary tissues. (BRENDA Tissue and Enzyme Source Ontology, BTO_0000170)
